Organism: Homo sapiens
Source: miEAA, NPInter precursor

microRNAs (3):
- hsa-mir-107
- hsa-mir-421
- hsa-mir-448

microRNA set: NONHSAG023447
